# ZNF141 (zinc finger protein 141)

Organism: Homo sapiens
Source: ChEA3, GTEx co-expression library
Content: the 300 genes whose expression follows the factor's most closely across GTEx samples

Co-expressed genes (300):
LINC00473, ZNF331, PRMT9, CPSF6, ZNF841, ZNF836, ZNF571, USP36, FUBP1, ZDBF2, E2F5, PAXBP1, CASP9, TRIM52, PGAP1, SETD5, SMC5, RNF139-DT, LINC00115, SEMA6A-AS1, TAS2R14, TXLNG, SRSF1, SH3BP5-AS1, KHDC4,
CHD1, ZNF506, EOLA2, PNISR, KLF3-AS1, NSD3, DDX27, ZNF140, KMT2A, ZFC3H1, CEP95, LUC7L3, ZNF83, USP48, TTC3-AS1, ZNF12, LENG8-AS1, PHF6, ZNF529, PMS2P3, PABIR3, ZRANB2, SRRM1, ZBTB21, PHIP,
ARMCX4, ZNF445, CREBZF, CTDSPL2, EMSY, LINC01473, SSBP3-AS1, MFSD8, ZNF660, MALAT1, ZBTB25, ZNF767P, U2SURP, PRPF39, SEPTIN7P2, ARGLU1, RAD51-AS1, KCNQ1OT1, TMSB15B, INPP5B, ZNF460, POU2F1, RANBP2, ZNF493, PRANCR,
ZNF136, TVP23C, MRNIP, CEP44, FNBP4, PRPF3, ZNF785, RBM12B, CCNT2, ZNF738, CLK1, ZNF512, SNORA26, MTF2, HNRNPA1, SAFB2, ZNF674-AS1, PLEKHA8, INTS6L, CEP290, TENT4A, THOC1, ANKZF1, PCID2, ZNF732,
DONSON, ZNF439, ZNF207, NKTR, BCLAF1, DCAF16, DXO, EPM2AIP1, HNRNPA3, HNRNPH3, OGT, HES7, SNHG1, EOLA1, POGZ, ALMS1-IT1, N4BP2L1, ANKRD36, EOLA2-DT, WFIKKN2, LRCH3, SPIN3, ZNF451, UHRF2, GET3,
ALG13, TCERG1, GNRH1, CROCCP3, TRMT11, RBM33, LINC02102, HAUS5, RRP7BP, RPL32P3, ZNF718, ZNF876P, YTHDC2, TRMT10B, CEP57, DMTF1, METTL3, EML5, BTN2A2, WDR33, CEP295, ZNF182, ZNF793, ZNF678, ZNF292,
PROX2, ZMYM6, RBMX, RBM25, LINC00908, ANKRD36B, PRP4K, THAP2, MED28, USP45, PDE6C, ZNF286A, TAS2R19, ZNF224, ZNF347, TARDBP, CCNL2, ZNF791, ZNF248, LINC02145, GATAD1, ZNF638, RBM5, LINC01772, NAXD,
CAPN10-DT, HNRNPDL, MUTYH, ZNF519, TIA1, TAS2R20, KRABD5, MAML1, TAS2R5, ZBED8, JMJD1C, RBM39, CDAN1, PAXIP1-AS2, ZNF169, NPHP3, WBP1, PNN, SDHAP1, ZNF254, H4C16, OSGEP, ZNF665, CTPS2, URAHP,
ARHGEF7, GPALPP1, SRSF11, PRPF38A, ZNF160, HLA-F-AS1, WDR75, GOLGA8A, SRSF5, HNRNPA1L2, CDK9, NAT9, ZNF540, THUMPD3-AS1, SNORA4, CEP120, MED23, BICD1, ZNF514, ZNF66, POFUT2, THAP9-AS1, MANEA-DT, ANKRA2, PLXNA3,
ZNF616, ZNF10, FOXL2, SENP7, SNRNP70, EXOSC10, ADAMTS9-AS2, PITRM1-AS1, MIR4453HG, MEG3, LUC7L, ZNF790-AS1, DDX17, RBM26, ZNF175, LENG8, ZNF337, SNAP29, ZNF615, SENP5, TTC14, ZNF354B, NPAT, TRAF3IP2-AS1, PLCG1,
ZNF559, CELF1, DENND4A, SNORA70, ZCCHC8, RPAIN, GDE1, ZNF226, SLC25A17, NKAPP1, CTH, PSMA3-AS1, CHD2, ATM, ZNF789, CENPC, ZNF783, APBB3, PRR3, LINC01089, ZNF782, BRAF, FSIP2-AS1, AFAP1-AS1, FOXL2NB,
ZNF567, ALMS1P1, SNORA66, SNORD94, FTX, AGAP6, WDR19, THUMPD2, NR2F2-AS1, ATP1B3, ZNF567-DT, C9orf72, ALKAL2, BTAF1, YTHDC1, REV1, MPHOSPH8, KLHDC8A, ZBED5, FLVCR1, NRN1L, ZFP14, ZNF721, STX16, CCDC66
